Organism: Rattus norvegicus
Source: Gene Ontology annotations
Aspect: cellular component
Evidence codes: IBA biological aspect of ancestor; IEA electronic annotation; ISO sequence orthology

Genes annotated directly (5):
- Rfc4: part of, IBA; IEA; ISO
- Rfc3: part of, IBA; ISO
- Rfc1: part of, IEA; ISO
- Rfc2: part of, IBA; IEA; ISO
- Rfc5: part of, IBA; IEA; ISO

GO term: DNA replication factor C complex
A complex that loads the DNA polymerase processivity factor proliferating cell nuclear antigen (PCNA) onto DNA, thereby permitting processive DNA synthesis catalyzed by DNA polymerase. In eukaryotes the complex consists of five polypeptides.
Identifier: GO:0005663
Synonyms: activator 1 complex; RFC complex
Parent terms: is a protein-containing complex; part of replication fork
